# ventricular trabecula myocardium morphogenesis (GO:0003222)

Organism: Rattus norvegicus
Source: miEAA, GO Annotations indirect mature

microRNAs (4):
- rno-miR-200a-3p
- rno-miR-208a-3p
- rno-miR-34a-3p
- rno-miR-34a-5p
